Organism: Sus scrofa
Source: Gene Ontology annotations
Aspect: biological process
Evidence codes: IBA biological aspect of ancestor; IEA electronic annotation; ISS sequence or structural similarity

Genes annotated directly (2):
- CDKL3 (cyclin dependent kinase like 3): involved in, IBA
- MT3 (metallothionein 3): involved in, ISS

Genes annotated directly: involved in, IEA (5):
- DIP2B (disco interacting protein 2 homolog B)
- MAP2 (microtubule associated protein 2)
- RTN4 (reticulon 4)
- RTN4R (reticulon 4 receptor)
- SEMA3G (semaphorin 3G)

GO term: negative regulation of axon extension
Any process that stops, prevents, or reduces the frequency, rate or extent of axon outgrowth.
Identifier: GO:0030517
Synonyms: down regulation of axon extension; down-regulation of axon extension; downregulation of axon extension
Parent terms: is a negative regulation of cell growth; is a regulation of axon extension; is a negative regulation of developmental growth; is a negative regulation of axonogenesis
Regulates: negatively regulates axon extension
